Organism: Homo sapiens
Source: Rat Genome Database disease ontology annotations
Evidence codes: IAGP association of genotype and phenotype; IEP expression pattern; ISO sequence orthology

Genes annotated directly (6):
- ENPP1 (ectonucleotide pyrophosphatase/phosphodiesterase 1): ISO PMID:22659116
- IL6 (interleukin 6): severity, IEP PMID:23969418
- LOC126860794: IAGP from ClinVar PMID:15472075
- NOTCH1 (notch receptor 1): IAGP from ClinVar; IAGP from OMIM; IAGP from ClinVar PMID:15472075; 13 more
- SMAD6 (SMAD family member 6): IAGP from ClinVar; IAGP from ClinVar PMID:28492532
- TBX20 (T-box transcription factor 20): IAGP from ClinVar; IAGP from ClinVar PMID:15901664; IAGP from ClinVar PMID:25741868

Disease: aortic valve disease 1
A bicuspid aortic valve disease that has material basis in heterozygous mutation in the NOTCH1 gene on chromosome 9q34.
Identifier: DOID:0080333
Synonyms: AOVD1
Parent terms: is a autosomal dominant disease; is a bicuspid aortic valve disease; is a congenital heart disease; is a Calcification of Aortic Valve
